Disease: Tay-Sachs disease, adult form
Species: Homo sapiens
Database: Orphanet rare diseases and associated genes
Identifier: ORPHA:309192
Parent terms: is a Tay-Sachs disease

Associated genes (1):
- HEXA (hexosaminidase subunit alpha): disease-causing germline mutation(s)
